tuberculosis
Mus musculus, Rat Genome Database disease ontology annotations

A primary bacterial infectious disease that is located in lungs, located in lymph nodes, located in pericardium, located in brain, located in pleura or located in gastrointestinal tract, has material basis in Mycobacterium tuberculosis, which is transmitted by droplets released into the air when an infected person coughs or sneezes.

Identifier: DOID:399
Synonyms: Bcg infection, tuberculoid, antibiotic-responsive; Koch's disease; Koch disease; Kochs Disease; mycobacterium tuberculosis; tuberculoses
Parent terms: is a primary bacterial infectious disease; is a Mycobacterium Infections; is a Disease Susceptibility
Child terms with annotated genes: extrapulmonary tuberculosis (18); infantile onset multisystem autoimmune disease 4 (1); ocular tuberculosis (1); pulmonary tuberculosis (105); multidrug-resistant tuberculosis (3); Bovine Tuberculosis (2); Latent Tuberculosis (5)
Evidence codes: HEP high-throughput expression pattern; IEP expression pattern; IMP mutant phenotype; ISO sequence orthology

Genes annotated directly (63):
- Ager (advanced glycosylation end product-specific receptor): severity, IEP PMID:22698798
- Ccl4 (C-C motif chemokine ligand 4): severity, HEP PMID:31276515
- H2-Aa (histocompatibility 2, class II antigen A, alpha): ISO from CTD PMID:26829749
- Il12rb1 (interleukin 12 receptor, beta 1): severity, ISO PMID:17284226
- Slc11a1 (solute carrier family 11 (proton-coupled divalent metal ion transporters), member 1): ISO from GAD PMID:15118671; ISO from CTD PMID:16597321; ISO PMID:19863441; 1 more | susceptibility, ISO from OMIM
- Cd209a (CD209a antigen): ISO PMID:18167547; ISO PMID:21454357
- Pdcd1 (programmed cell death 1): treatment, ISO PMID:27865385
- Il22 (interleukin 22): ISO PMID:21767990
- Tnf (tumor necrosis factor): ISO PMID:20537163
- Cish (cytokine inducible SH2-containing protein): susceptibility, ISO from OMIM
- Sp110 (Sp110 nuclear body protein): ISO from OMIM; ISO from ClinVar PMID:25741868
- Tirap (toll-interleukin 1 receptor (TIR) domain-containing adaptor protein): ISO from OMIM; ISO from CTD PMID:17322885; ISO from ClinVar PMID:25741868
- Il33 (interleukin 33): ISO PMID:25755791
- Il27 (interleukin 27): ISO PMID:25511588 | exacerbates, ISO PMID:26282876
- Cbs (cystathionine beta-synthase): IEP PMID:31992699 | severity, IMP PMID:31992699
- H2-Q1 (histocompatibility 2, Q region locus 1): susceptibility, ISO PMID:19030725
- Sting1 (stimulator of interferon response cGAMP interactor 1): IMP PMID:29791904
- Tnfsf8 (tumor necrosis factor (ligand) superfamily, member 8): ISO from CTD PMID:30202016
- Spp1 (secreted phosphoprotein 1): ISO PMID:15863395
- Cebpb (CCAAT/enhancer binding protein beta): IEP PMID:28558034
- Ifngr1 (interferon gamma receptor 1): ISO from OMIM; ISO from ClinVar PMID:10192386
- Ripk3 (receptor-interacting serine-threonine kinase 3): exacerbates, IMP PMID:29892302
- Has1 (hyaluronan synthase 1): IEP PMID:19876387
- Cd274 (CD274 antigen): ISO PMID:21509782
- Stat1 (signal transducer and activator of transcription 1): ISO PMID:17284226
- Irgm1 (immunity-related GTPase family M member 1): ISO from OMIM
- Btnl2 (butyrophilin-like 2): susceptibility, ISO PMID:20176143
- Cd8a (CD8 subunit alpha): ISO PMID:27553407 | susceptibility, ISO PMID:26725873
- Cyp2b9 (cytochrome P450, family 2, subfamily b, polypeptide 9): treatment, ISO PMID:28389387
- Cxcl9 (C-X-C motif chemokine ligand 9): ISO PMID:19281538
- Irak3 (interleukin-1 receptor-associated kinase 3): ISO PMID:19535630
- Tlr4 (toll-like receptor 4): IMP PMID:12218133
- Ciita (class II transactivator): susceptibility, IMP PMID:12828554
- Gc (vitamin D binding protein): ISO PMID:2432615
- Cxcl15 (C-X-C motif chemokine ligand 15): ISO PMID:26300588 | susceptibility, ISO PMID:32393145
- Il1b (interleukin 1 beta): ISO PMID:17284226
- Chit1 (chitinase 1): ISO PMID:17693102
- H2-Ab1 (histocompatibility 2, class II antigen A, beta 1): susceptibility, ISO PMID:19030725
- Kir3dl1 (killer cell immunoglobulin-like receptor, three domains, long cytoplasmic tail, 1): susceptibility, ISO PMID:23073291
- Nrg1 (neuregulin 1): susceptibility, ISO PMID:25919455
- Rorc (RAR-related orphan receptor gamma): ISO PMID:26407584
- Cyp2c38 (cytochrome P450, family 2, subfamily c, polypeptide 38): treatment, ISO PMID:27393733
- Tnfrsf1b (tumor necrosis factor receptor superfamily, member 1b): ISO PMID:17284226; ISO PMID:20007930
- Tlr1 (toll-like receptor 1): susceptibility, ISO PMID:18091991
- H2-M2 (histocompatibility 2, M region locus 2): susceptibility, ISO PMID:19030725
- H2-Eb1 (histocompatibility 2, class II antigen E beta): ISO PMID:17153701; ISO PMID:21251479 | susceptibility, ISO PMID:19030725
- Ifng (interferon gamma): ISO from ClinVar; ISO from OMIM
- Tlr6 (toll-like receptor 6): susceptibility, ISO PMID:18091991
- Coro1a (coronin, actin binding protein 1A): ISO from CTD PMID:16040207
- Adam17 (a disintegrin and metallopeptidase domain 17): ISO from ClinVar PMID:25741868
- Klrk1 (killer cell lectin-like receptor subfamily K, member 1): IMP PMID:16619285 | treatment, ISO PMID:23922903
- Nfe2l2 (nuclear factor, erythroid derived 2, like 2): treatment, ISO PMID:31586142
- Ereg (epiregulin): susceptibility, ISO PMID:22170233
- Rora (RAR-related orphan receptor alpha): ISO PMID:26407584
- Ccl1 (C-C motif chemokine ligand 1): susceptibility, ISO PMID:19057661
- Tlr2 (toll-like receptor 2): ISO from ClinVar PMID:25741868 | susceptibility, ISO from OMIM
- Il22b (interleukin 22B): ISO PMID:21767990
- Vdr (vitamin D (1,25-dihydroxyvitamin D3) receptor): susceptibility, ISO PMID:18712587; ISO PMID:31255688
- Hp (haptoglobin): ISO from CTD PMID:16597321
- Cd86 (CD86 antigen): IEP PMID:18292558
- Cyp2b10 (cytochrome P450, family 2, subfamily b, polypeptide 10): treatment, ISO PMID:30239753
- Il15 (interleukin 15): IEP PMID:16367949
- Pik3cg (phosphatidylinositol-4,5-bisphosphate 3-kinase catalytic subunit gamma): IMP PMID:30514491

Shown not to apply (1):
- Btnl2 : no association, ISO PMID:17347014

Further genes annotated to more specific terms (86):
- Atf3 (activating transcription factor 3)
- Ifngr2 (interferon gamma receptor 2)
- Tlr9 (toll-like receptor 9)
- Il6ra (interleukin 6 receptor, alpha)
- Ptgdr2 (prostaglandin D2 receptor 2)
- Il18 (interleukin 18)
- Marco (macrophage receptor with collagenous structure)
- Tap2 (transporter 2, ATP-binding cassette, sub-family B (MDR/TAP))
- Il23a (interleukin 23, alpha subunit p19)
- Ccl19 (C-C motif chemokine ligand 19)
- Tlr8 (toll-like receptor 8)
- Il23r (interleukin 23 receptor)
- Il4ra (interleukin 4 receptor, alpha)
- Ddit3 (DNA-damage inducible transcript 3)
- Ccl2 (C-C motif chemokine ligand 2)
- Irf1 (interferon regulatory factor 1)
- Tap1 (transporter 1, ATP-binding cassette, sub-family B (MDR/TAP))
- C3 (complement component 3)
- Ccl5 (C-C motif chemokine ligand 5)
- Itih4 (inter alpha-trypsin inhibitor, heavy chain 4)
- Mmp3 (matrix metallopeptidase 3)
- Il13 (interleukin 13)
- Lta (lymphotoxin A)
- Akt1 (Akt serine/threonine kinase 1)
- Il4 (interleukin 4)
- Cd209b (CD209b antigen)
- Adipoq (adiponectin, C1Q and collagen domain containing)
- Cd209d (CD209d antigen)
- Il1rl1 (interleukin 1 receptor-like 1)
- Sftpa1 (surfactant associated protein A1)
- Il27ra (interleukin 27 receptor, alpha)
- Mmp7 (matrix metallopeptidase 7)
- Gstt1 (glutathione S-transferase, theta 1)
- Abcb1a (ATP-binding cassette, sub-family B member 1A)
- Batf2 (basic leucine zipper transcription factor, ATF-like 2)
- Ccl22 (C-C motif chemokine ligand 22)
- Cd1d1 (CD1d1 antigen)
- Jun (Jun proto-oncogene, AP-1 transcription factor subunit)
- Cd40lg (CD40 ligand)
- Ccr5 (C-C motif chemokine receptor 5)
- Trem1 (triggering receptor expressed on myeloid cells 1)
- Mmp8 (matrix metallopeptidase 8)
- Gbe1 (1,4-alpha-glucan branching enzyme 1)
- Mir30a (microRNA 30a)
- Mif (macrophage migration inhibitory factor (glycosylation-inhibiting factor))
- Gpa33 (glycoprotein A33 transmembrane)
- Cd36 (CD36 molecule)
- Mmp9 (matrix metallopeptidase 9)
- Lcn2 (lipocalin 2)
- Il6 (interleukin 6)
- Ido1 (indoleamine 2,3-dioxygenase 1)
- Cxcl2 (C-X-C motif chemokine ligand 2)
- Havcr2 (hepatitis A virus cellular receptor 2)
- Il17a (interleukin 17A)
- Gbp5 (guanylate binding protein 5)
- Kit (Kit proto-oncogene receptor tyrosine kinase)
- Cxcl10 (C-X-C motif chemokine ligand 10)
- Gstm1 (glutathione S-transferase, mu 1)
- Asap1 (ArfGAP with SH3 domain, ankyrin repeat and PH domain1)
- Foxp3 (forkhead box P3)
- Crp (C-reactive protein, pentraxin-related)
- Cxcl5 (C-X-C motif chemokine ligand 5)
- Nos2 (nitric oxide synthase 2, inducible)
- Il1a (interleukin 1 alpha)
- Cd163 (CD163 antigen)
- Nfkbia (nuclear factor of kappa light polypeptide gene enhancer in B cells inhibitor, alpha)
- Pdcd1lg2 (programmed cell death 1 ligand 2)
- Egfr (epidermal growth factor receptor)
- Il10 (interleukin 10)
- Il1rn (interleukin 1 receptor antagonist)
- Ada (adenosine deaminase)
- Ptpn22 (protein tyrosine phosphatase, non-receptor type 22 (lymphoid))
- Plaur (plasminogen activator, urokinase receptor)
- Nod2 (nucleotide-binding oligomerization domain containing 2)
- Mbl2 (mannose-binding lectin (protein C) 2)
- Gzma (granzyme A)
- Fcgr1 (Fc receptor, IgG, high affinity I)
- Cd14 (CD14 antigen)
- Nat2 (N-acetyltransferase 2 (arylamine N-acetyltransferase))
- Irak1 (interleukin-1 receptor-associated kinase 1)
- Cyp27b1 (cytochrome P450, family 27, subfamily b, polypeptide 1)
- Alox5 (arachidonate 5-lipoxygenase)
- Il17f (interleukin 17F)
- Ccr2 (C-C motif chemokine receptor 2)
- Tnc (tenascin C)
- Dusp14 (dual specificity phosphatase 14)
